synaptogenesis variant
Caenorhabditis elegans, WormBase phenotype annotations

Any variation in the biosynthesis of a synapse compared to control.

Identifier: WBPhenotype:0000625
Synonyms: synapse development variant
Parent terms: is a nervous system development variant
Child terms with annotated genes: inhibition of synaptogenesis defective (7); neuromuscular junction organization variant (4); synaptic remodeling variant (7)

Genes whose perturbation gives this phenotype (14):
- zyx-1 (Zyxin): (allele) WBPaper00045785
- ced-3 (Cell death protein 3 subunit p17): (allele) WBPaper00046938
- pop-1 (Protein pop-1): (allele) WBPaper00064204
- emb-9 (Collagen alpha-1(IV) chain): (allele) WBPaper00045559
- glo-4 (X-linked retinitis pigmentosa GTPase regulator homolog): (allele) WBPaper00030940
- ahr-1 (Aryl hydrocarbon receptor protein 1): (allele) WBPaper00006431
- cwn-2 (Protein Wnt-2): (allele) WBPaper00064204
- cfz-2 (Frizzled-2): (allele) WBPaper00064204
- aex-2 (G-protein coupled receptor aex-2): (allele) WBPaper00064204
- daf-19 (RFX-like transcription factor daf-19): (allele) WBPaper00032252
- egl-3 (Neuroendocrine convertase 2): (allele) WBPaper00064204
- nlp-40 (Peptide P4): (allele) WBPaper00064204
- tba-1 (Tubulin alpha chain): (allele) WBPaper00036056
- rpm-1 (E3 ubiquitin-protein ligase rpm-1): (allele) WBPaper00004147

Further genes annotated to more specific terms (18):
unc-55, lev-9, oig-4, eat-18, unc-6, egl-20, syd-1, oig-1, rsy-1, lin-17, lin-14, lin-44, hbl-1, lev-10, plx-1, myrf-1, nab-1, mig-1
